# LINC02192

Organism: Homo sapiens
Source: Enrichr library lncHUB lncRNA Co-Expression
Set type: genes whose expression correlates most with the named gene across public RNA-seq samples
Resource: https://amp.pharm.mssm.edu/lnchub/

Genes (100):
ADAM11, AK5, ARHGDIG, ATP2B2, BRSK1, BSN, C11orf87, CA11, CABP1, CACNG3, CACNG8, CALM3, CAMK2A, CAMKV, CCK, CELF5, CHD5, CHN1, CNKSR2, CPNE9, CREG2, CYP46A1, DDN, DIRAS2, DLG4,
DNAJC6, DNM1, ELMOD1, ERC2, FBXL16, FRMPD4, GABRA4, GNG3, GRIN1, GRIN2B, GRM3, HIPK4, HPCAL4, HTR2A, HTR5A, JPH3, KCNA2, KCNC1, KCNJ4, KCNJ9, KCNS2, KCNV1, KIAA0513, KIF5A, MAGEE1,
MAP1A, MCHR2, MYT1L, NAPB, NCDN, NEUROD6, NRGN, OLFM1, PACSIN1, PHF24, PHYHIP, PNMA8C, PRKAR1B, PRKCG, PRRT1, PRRT2, PTPN5, RAB3A, RAB6B, RBFOX1, RFPL1, RGS7BP, RIMS3, RTN1, SCN2A,
SCN2B, SCN8A, SEPTIN5, SH3GL2, SLC12A5, SLC17A7, SLC4A10, SLC6A7, SMIM43, SNAP25, SNAP91, SNCB, STX1B, SULT4A1, SV2B, SVOP, SYN1, SYN2, SYT1, SYT16, TAFA1, TBR1, TMEM151B, TMEM271, VSNL1
